L3HYPDH (Homo sapiens): relations recorded in MSigDB transcription factor motif sets

L3HYPDH has its expression controlled by IRF1; POU2F1; SP1.